# fatty acid beta-oxidation using acyl-CoA oxidase

Organism: Gallus gallus
Source: Gene Ontology annotations
Aspect: biological process
Evidence codes: IBA biological aspect of ancestor; IEA electronic annotation

A fatty acid beta-oxidation pathway in which the initial step, which converts an acyl-CoA to a trans-2-enoyl-CoA, is catalyzed by acyl-CoA oxidase; the electrons removed by oxidation pass directly to oxygen and produce hydrogen peroxide, which is cleaved by peroxisomal catalases. Fatty acid beta-oxidation begins with the addition of coenzyme A to a fatty acid, and ends when only two or three carbons remain (as acetyl-CoA or propionyl-CoA respectively).

Genes annotated directly (4):
- ACOX1 (acyl-CoA oxidase 1): involved in, IEA; IBA
- ACOX2 (acyl-CoA oxidase 2): involved in, IBA; IEA
- ACOX3 (acyl-CoA oxidase 3, pristanoyl): involved in, IEA; IBA
- EHHADH (enoyl-CoA hydratase and 3-hydroxyacyl CoA dehydrogenase): involved in, IEA

Identifier: GO:0033540
Parent terms: is a fatty acid beta-oxidation
